cell body rind of adult mushroom body calyx
Drosophila melanogaster, Alliance of Genome Resources curated wild-type expression

Region of the cell body rind overlying the mushroom body calyx (Ito et al., 2014). It contains the cell bodies of the Kenyon cells (Aso et al., 2009).

Identifier: FBbt:00007112
Synonyms: cell body rind of adult mushroom body; mushroom body cortex; rCA; rCAp
Parent terms: is a cell body rind region; part of adult cerebrum; part of cell body rind of adult protocerebrum; part of adult posterior brain cell body rind

Genes expressed here (1):
- Nf1 (Neurofibromin 1): (adult stage, immunohistochemistry) PMID:21949657
